intracellular magnesium ion homeostasis
Schizosaccharomyces pombe, Gene Ontology annotations

A homeostatic process involved in the maintenance of a steady state level of magnesium ions within a cell.

Identifier: GO:0010961
Synonyms: cellular magnesium ion homeostasis
Parent terms: is a magnesium ion homeostasis; is a intracellular monoatomic cation homeostasis
Aspect: biological process
Evidence codes: IBA biological aspect of ancestor

Genes annotated directly (2):
- mnr2 (vacuolar CorA family magnesium ion transmembrane transporter Mnr2): involved in, IBA
- SPOM_SPBC27B12.12C (CorA family magnesium ion transporter): involved in, IBA
